Organism: Homo sapiens
Source: DisGeNET, all sources
Class: Finding

Score 0.1 to 0.3 (49):
- FOXL2 (forkhead box L2)
- CAV1 (caveolin 1)
- DIAPH2 (diaphanous related formin 2)
- DUSP6 (dual specificity phosphatase 6)
- EIF2B1 (eukaryotic translation initiation factor 2B subunit alpha)
- ERCC6 (ERCC excision repair 6, chromatin remodeling factor)
- BPTF (bromodomain PHD finger transcription factor)
- FGF8 (fibroblast growth factor 8)
- FGFR1 (fibroblast growth factor receptor 1)
- FOS (Fos proto-oncogene, AP-1 transcription factor subunit)
- FSHR (follicle stimulating hormone receptor)
- NR5A1 (nuclear receptor subfamily 5 group A member 1)
- GNRH1 (gonadotropin releasing hormone 1)
- GNRHR (gonadotropin releasing hormone receptor)
- ANOS1 (anosmin 1)
- KISS1 (KiSS-1 metastasis suppressor)
- LHB (luteinizing hormone subunit beta)
- LMNA (lamin A/C)
- POLG (DNA polymerase gamma, catalytic subunit)
- PPARG (peroxisome proliferator activated receptor gamma)
- PSMD12 (proteasome 26S subunit, non-ATPase 12)
- TAC3 (tachykinin precursor 3)
- TACR3 (tachykinin receptor 3)
- WRN (WRN RecQ like helicase)
- FGF17 (fibroblast growth factor 17)
- EIF2B4 (eukaryotic translation initiation factor 2B subunit delta)
- EIF2B3 (eukaryotic translation initiation factor 2B subunit gamma)
- EIF2B2 (eukaryotic translation initiation factor 2B subunit beta)
- EIF2B5 (eukaryotic translation initiation factor 2B subunit epsilon)
- PAPSS2 (3'-phosphoadenosine 5'-phosphosulfate synthase 2)
- BMP15 (bone morphogenetic protein 15)
- HS6ST1 (heparan sulfate 6-O-sulfotransferase 1)
- AGPAT2 (1-acylglycerol-3-phosphate O-acyltransferase 2)
- SPIDR (scaffold protein involved in DNA repair)
- NSMF (NMDA receptor synaptonuclear signaling and neuronal migration factor)
- ERAL1 (Era like 12S mitochondrial rRNA chaperone 1)
- BSCL2 (BSCL2 lipid droplet biogenesis associated, seipin)
- PSMC3IP (PSMC3 interacting protein)
- CHD7 (chromodomain helicase DNA binding protein 7)
- WDR11 (WD repeat domain 11)
- MRPS22 (mitochondrial ribosomal protein S22)
- NUP107 (nucleoporin 107)
- PROK2 (prokineticin 2)
- SPRY4 (sprouty RTK signaling antagonist 4)
- KISS1R (KISS1 receptor)
- PROKR2 (prokineticin receptor 2)
- NOBOX (NOBOX oogenesis homeobox)
- CAVIN1 (caveolae associated protein 1)
- FIGLA (folliculogenesis specific bHLH transcription factor)

Disease: Secondary amenorrhea
UMLS: C0425957
